TAT-AS1
Homo sapiens, Enrichr library lncHUB lncRNA Co-Expression

Set type: genes whose expression correlates most with the named gene across public RNA-seq samples
Resource: https://amp.pharm.mssm.edu/lnchub/

Genes (100):
A1BG, ABCB4, ABCG5, ABCG8, ACOT12, ADH1A, ADH4, AFM, AGXT, AKR1D1, ALB, AMDHD1, ANG, ANGPTL3, APOA5, APOC3, APOC4, APOF, ARG1, C6, C8A, C8B, CA5A, CFHR2, CPB2,
CPN2, CYP2B6, CYP2C8, CYP2C9, CYP4A22, CYP4F2, CYP8B1, F11, F12, F13B, F2, F7, F9, FETUB, FTCD, GBP7, GCKR, GLS2, GLYCTK, GPT, GYS2, HAAO, HAO1, HGD, HP,
HPR, HPX, HSD17B6, IL27, INSIG1, ITIH1, ITIH4, KLKB1, LPA, MASP2, MAT1A, MIP, MST1, MTHFS, NR1I3, OTC, PFKFB1, PIPOX, PLG, PLGLB1, PLGLB2, PON1, PON3, PROC, PROZ,
PXMP2, RBP4, RDH16, RIDA, SAA4, SARDH, SDS, SERPINA10, SERPINA4, SERPINC1, SLC10A1, SLC22A1, SLC27A5, SLC2A2, SLC38A4, SLCO1B1, SPRYD4, ST20-MTHFS, TAT, TDO2, TFR2, TLCD4, TTC36, UGT2B10, UPB1
